# H2369

Organism: Homo sapiens
Source: Harmonizome dataset COSMIC Cell Line Gene CNV Profiles
Set type: cell line
Association: gene-cell line associations by copy number variation of gene across cell lines
Measurement: copy number variation by microarray

cell line derived from -666 (Catalogue of Somatic Mutations In Cancer)

Low copy number (19):
- PRR14L (proline rich 14 like)
- DEPDC5 (DEP domain containing 5, GATOR1 subcomplex subunit)
- MIR514A2 (microRNA 514a-2)
- MIR514A1 (microRNA 514a-1)
- MIR509-1 (microRNA 509-1)
- MIR514B (microRNA 514b)
- MIR510 (microRNA 510)
- NF2 (NF2, moesin-ezrin-radixin like (MERLIN) tumor suppressor)
- PPP6R3 (protein phosphatase 6 regulatory subunit 3)
- ZNF607 (zinc finger protein 607)
- LOC100631378
- ZNF573 (zinc finger protein 573)
- LOC644554 (uncharacterized LOC644554)
- SIPA1L3 (signal induced proliferation associated 1 like 3)
- WDR87 (WD repeat domain 87)
- CSMD3 (CUB and Sushi multiple domains 3)
- NAALADL2 (N-acetylated alpha-linked acidic dipeptidase like 2)
- RBFOX1 (RNA binding fox-1 homolog 1)
- DMD (dystrophin)
